# bone trabecula formation (GO:0060346)

Organism: Rattus norvegicus
Source: miEAA, GO Annotations indirect mature

microRNAs (4):
rno-miR-150-5p, rno-miR-203a-3p, rno-miR-29a-3p, rno-miR-29b-3p
